# abnormal nuclear envelope morphology during vegetative growth

Organism: Schizosaccharomyces pombe
Source: PomBase single-locus phenotype annotations

A physical cellular phenotype observed in the vegetative growth phase of the life cycle in which the size, shape, or structure of all or part of the nuclear envelope is abnormal.

Genes whose perturbation gives this phenotype (11):
- bqt4 (integral nuclear inner membrane protein Bqt4): bqt4+ (wild_type, Overexpression, microscopy) PMID:37694715
- sbp1 (Ran GTPase-binding protein Sbp1): sbp1delta (deletion, microscopy) PMID:9504913; sbp1+ (wild_type, Overexpression, microscopy) PMID:9504913
- nem1 (Nem1-Spo7 phosphatase complex catalytic subunit Nem1): nem1delta (deletion, microscopy) PMID:28545058
- mog1 (Ran GTPase-binding protein Mog1): mog1-1 (amino_acid_mutation, Not assayed or wild type, microscopy) PMID:11290708
- ima1 (inner nuclear membrane protein Ima1): ima1delta (deletion, microscopy) PMID:21880100
- kms2 (protein Kms2): kms2+ (wild_type, Knockdown, microscopy) PMID:24963130
- vps4 (AAA family ATPase Vps4): vps4delta (deletion, microscopy) PMID:28242692
- lem2 (LEM domain nuclear inner membrane protein Heh1/Lem2): lem2delta (deletion, microscopy) PMID:22540024
- dss1 (proteasome regulatory particle lid subunit Dss1): dss1delta (deletion, microscopy) PMID:28545058
- nda3 (beta-1 tubulin): nda3-KM311 (amino_acid_mutation, Not assayed or wild type, microscopy) PMID:2211869
- ppc89 (protein Ppc89): ppc89+ (wild_type, Knockdown, cell growth assay) PMID:16775007

Further genes annotated to more specific terms (26):
- alp4 (gamma tubulin complex GCP2 subunit Alp4)
- alp7 (kinetochore-associated protein Alp7)
- apq12 (nuclear membrane organization protein Apq12)
- brr6 (nuclear envelope protein Brr6/Brl1)
- cdc31 (centrin)
- cut11 (spindle pole body docking protein Cut11)
- cut12 (protein Cut12)
- cut7 (kinesin-5 family plus-end directed microtubule motor, bimC subfamily Cut7)
- fin1 (NIMA-like serine/threonine protein kinase Fin1)
- klp6 (kinesin-8 family plus-end directed microtubule motor Klp6)
- les1 (nuclear bridge Ish domain protein Les1)
- man1 (LEM domain-containing protein Man1)
- mis12 (MIS12/MIND complex Mis12)
- mis6 (centromere connector protein mis6)
- msd1 (microtubule-anchoring factor Msd1)
- mto1 (gamma tubulin complex linker Mto1)
- nem2 (protein phosphatase regulator Nem2)
- pim1 (RCC1 family Ran GEF)
- pkl1 (kinesin-14 family minus-end directed microtubule motor Pkl1)
- pmm1 (phosphomannomutase Pmm1)
- ptp4 (phosphatidate cytidylyltransferase Ptp4)
- rtn1 (reticulon Rtn1)
- sar1 (Arf family GTPase SAR1)
- sec31 (COPII-coated vesicle-associated protein Sec31)
- skp1 (SCF ubiquitin ligase complex subunit Skp1)
- tts1 (tetra-spanning protein 1)

Identifier: FYPO:0000769
Synonyms: abnormal nuclear envelope morphology during mitotic cell cycle
Parent terms: is a abnormal nuclear morphology during vegetative growth; is a abnormal endomembrane system morphology
Child terms with annotated genes: perforated nuclear envelope (7); excess nuclear envelope present (5); lobate nuclear envelope (1); abnormal nuclear envelope morphology during mitosis (17); fragmented nuclear envelope (1); nuclear envelope protrusion present during mitotic interphase (2); karmellae present (1); nuclear membrane blebbing (2); dilated nuclear envelope lumen (3)
